Organism: Homo sapiens
Source: Enrichr library ARCHS4 TFs Coexp
Set type: genes whose expression correlates most with the named gene across public RNA-seq samples
Resource: http://amp.pharm.mssm.edu/archs4

Genes (299):
TMEM192, POLN, AP1S3, CENPK, RP11-586D19.1, ATP1A4, ZNF814, PDE12, XPNPEP3, SHISA9, ZNF793, RPS6KA5, PTH2R, BTBD9, CHST6, ZNF726, OR7D2, SLC28A2, RP11-111M22.2, AL354828.2, ZNF320, MAPKAPK5, RP11-270M14.1, HERC2P5, AC156455.2,
PPP5D1P, PKD1L2, ZNF283, POLR2J3, CNKSR3, NMNAT1, ZNF891, ACBD7, SLC27A5, AC073065.3, GYG2P1, MORN3, ZNF674, SHE, TCEANC2, MGC2752, KPNA5, ANKLE2, LINC02210, FBXL18, AP005901.1, HERC2P8, ZNF506, MCF2L2, RP11-77H9.1,
FAM153CP, ACOT11, ZBTB8B, CHAF1B, ZNF850, ZNF774, TUBB8P11, METTL21A, YWHAQP5, LYRM4, RSPH3, DAPK2, BNIP3P37, PDE4C, C2orf81, ZNF70, SLC25A16, CRPPA, SPACA6, KIN, TMEM212, PDCD6IPP2, QPCTL, SCIMP, NSRP1,
IBA57, APOOL, ZNF268, ORC6, TMEM68, CACNA1A, ZNF713, RP11-570L14.1, SAG, CDKL5, BNIP3P28, TSLIG3C, RP1-34L19.1, ZBTB8A, YIPF4, CCNB3P1, RP11-153I24.5, TMPRSS11BNL, MANSC1, RP11-566K19.12, TSSC2, HCAR1, SPIRE2, CTC-281F24.3, PEX26,
SPRYD4, SENP7, KLHL33, SLC35E3, WTIP, MRI1, P2RX5-TAX1BP3, ZNF445, KB-1980E6.2, ABCC9, NOS1, ZKSCAN3, CCDC30, ZNF791, MOGAT3, CA5A, ZNF844, PCSK7, MPLKIP, EFCAB12, RP11-364B6.2, ZNF785, NKAP, CHRNA7, OLA1P3,
C15orf40, ZNF554, LRTOMT, PRR19, GOSR1, RP11-307A17.2, C5AR2, PGBD4, MPV17L, ZNF99, CEACAM22P, FBXL20, RPP14, ZNF788P, HFE, DHODH, FAR2P3, DMAC2L, LYPD5, RP11-484L7.2, SGK3, SMAD2, CATSPERB, ZDHHC24, GTF2IRD2,
RP11-583F2.1, AP4S1, FAM9B, FUT2, RP11-10G12.2, TRIM72, RILPL1, C2CD3, HMGB1P39, RPS6P20, ZNF493, GTF2H2, OPHN1, RNFT2, EFCAB11, ZNF843, AC010886.2, SLC60A2, LCTL, FBXO48, AFG2A, OPA3, CNBD2, ZBTB25, RP11-1348G14.1,
DISP2, WDPCP, AAMDC, PCDHGA6, CMC2, IHO1, RP11-331G2.6, AFMID, KCNG4, XKR9, ORAI2, CARD14, ADAMTS4, TCF23, LRRC57, CTB-134H23.3, USP8, KIF6, SPC25, ZNF562, C4orf36, SSTR2, SPINK9, UBXN2A, PCDHB1,
HYPK, BCAS4, CFAP97D1, CTD-2521M24.4, ZNF154, MYCBPAP, TMEM266, EBPL, CYP3A43, FTO, ZNF766, NDUFV3, FRMPD1, TMEM116, SNRNP35, KCNJ15, RP11-2I17.1, RTEL1P1, MRPS17P1, CYSLTR1, OLA1P2, ZNF716, ZNF8, MTO1, WNT9B,
CTD-3105H18.14, ORC4, FAM110D, TOGARAM2, PCDHA4, SBF2, TMEM213, TLCD2, USHBP1, ZNF26, AC110926.4, GNRHR2, ZNF665, SFT2D2, GNB5, FAM177A1, ZNF527, RAD51D, NEK5, NPFFR1, CMB9-22P13.1, AGO3, RP5-1000K24.2, KCNK6, HNRNPA1P54,
KIR3DX1, CDHR4, KAT7, GS1-466O4.2, RP11-286N22.8, AP1M1, METTL2B, AC111200.2, ATF6B, TRIM73, FGF22, ZNF383, RP11-266L9.1, AP006285.2, AP006285.1, ZNF273, ADAMTSL3, GEMIN6, PLEKHD1, MGAT4C, ALG14, TSPAN10, RAET1E, INSYN1, NUGGC,
IGHVII-30-43, RASGRP3, AKR1B10P2, ZNF225, FAM221A, TMEM105, PSPN, CCDC122, SH2D3A, L2HGDH, C2orf92, GABPB2, IZUMO2, CLN3, CRYBB2P1, RP11-648O15.1, CTD-2245F17.3, FAM228B, CHST12, SLC36A2, HYKK, SLC9A4, OR7E94P, SLC14A2

Gene set: ZNF556 human tf ARCHS4 coexpression
